Organism: Homo sapiens
Source: miEAA, miRPathDB GO Biological process mature

microRNAs (1):
- hsa-miR-326

microRNA set: negative regulation of T cell differentiation in thymus
